# neuropeptide F receptor activity

Organism: Drosophila melanogaster
Source: Gene Ontology annotations
Aspect: molecular function
Evidence codes: IPI physical interaction

Combining with neuropeptide F and transmitting the signal within the cell to initiate a change in cell activity. Neuropeptide F is an arthropod peptide of more than 28 residues (typically 28-45) with a consensus C-terminal RxRFamide (commonly RPRFa, but also RVRFa.

Genes annotated directly (1):
- NPFR (Neuropeptide F receptor): enables, IPI with NPF PMID:11897397; IPI with NPF PMID:14555656

Identifier: GO:0042263
Synonyms: NPF receptor activity
Parent terms: is a neuropeptide receptor activity
